Organism: Danio rerio
Source: Gene Ontology annotations
Aspect: biological process
Evidence codes: IBA biological aspect of ancestor

Genes annotated directly (1):
- akt3b (AKT serine/threonine kinase 3b): involved in, IBA

Further genes annotated to more specific terms (5):
- srpx2 (sushi-repeat containing protein X-linked 2)
- egfl6 (EGF like domain multiple 6)
- nrp1a (neuropilin 1a)
- syk (spleen tyrosine kinase)
- mt2 (metallothionein 2)

GO term: positive regulation of blood vessel endothelial cell migration
Any process that activates or increases the frequency, rate or extent of the migration of the endothelial cells of blood vessels.
Identifier: GO:0043536
Synonyms: up regulation of blood vessel endothelial cell migration; up-regulation of blood vessel endothelial cell migration; upregulation of blood vessel endothelial cell migration
Parent terms: is a positive regulation of endothelial cell migration; is a regulation of blood vessel endothelial cell migration
Regulates: positively regulates blood vessel endothelial cell migration
Child terms with annotated genes: positive regulation of cell migration involved in sprouting angiogenesis (5)
